PMC12541563-IJC-157-2619-s001.pdf-29-SMYD3_SMYD3
Homo sapiens, Harmonizome dataset Rummagene Transcription Factor Associations 2026

Study: PMC12541563
Set type: transcription factor
Association: gene-transcription factor associations from automated text-mining of biomedical literature
Measurement: association by text-mining

Genes (18):
HSPD1, PTPRN2, ETS2, TSEN2, MDN1, LRPPRC, PRKDC, BZW2, TFF3, IARS1, SND1, PLCB4, XPO4, CCSER1, SCFD2, SAMD12, IMMP2L, DDX21
